mu-type opioid receptor binding (GO:0031852)
Mus musculus, miEAA, GO Annotations indirect mature

microRNAs (11):
- mmu-miR-26a-5p
- mmu-miR-425-5p
- mmu-miR-24-3p
- mmu-let-7b-5p
- mmu-miR-181a-5p
- mmu-miR-324-3p
- mmu-miR-149-5p
- mmu-miR-134-5p
- mmu-miR-30e-5p
- mmu-miR-34b-5p
- mmu-miR-15a-5p
